regulation of amyloid-beta formation
Canis lupus familiaris, Gene Ontology annotations

Any process that modulates the frequency, rate or extent of amyloid-beta formation.

Identifier: GO:1902003
Synonyms: regulation of beta-amyloid formation
Parent terms: is a regulation of amyloid precursor protein catabolic process
Regulates: regulates amyloid-beta formation
Child terms with annotated genes: positive regulation of amyloid-beta formation (10); negative regulation of amyloid-beta formation (9)
Aspect: biological process
Evidence codes: IEA electronic annotation

Genes annotated directly (2):
- DYRK1A (dual specificity tyrosine phosphorylation regulated kinase 1A): involved in, IEA
- TMED10 (transmembrane p24 trafficking protein 10): involved in, IEA

Further genes annotated to more specific terms (18):
- APOE (apolipoprotein E)
- SLC2A13 (solute carrier family 2 member 13)
- PIN1 (peptidylprolyl cis/trans isomerase, NIMA-interacting 1)
- RECK (reversion inducing cysteine rich protein with kazal motifs)
- PRNP (prion protein)
- CHRNA7 (cholinergic receptor nicotinic alpha 7 subunit)
- GGA3 (golgi associated, gamma adaptin ear containing, ARF binding protein 3)
- TNF (tumor necrosis factor)
- RTN2 (reticulon 2)
- ADAM10 (ADAM metallopeptidase domain 10)
- GSAP (gamma-secretase activating protein)
- CASP3 (caspase 3)
- GSK3A (glycogen synthase kinase 3 alpha)
- SORL1 (sortilin related receptor 1)
- IFNG (interferon gamma)
- EPHA4 (EPH receptor A4)
- CLU (clusterin)
- RTN4 (reticulon 4)
